# PMC9927941-jci-133-163612-s047.xlsx-Sheet1-Table S13 Co-expression Analysis On The 395 T2D DEGs Showed That PAX5 Is Part Of A Gene Network Containing 87 Genes PAX5

Organism: Homo sapiens
Source: Enrichr library Rummagene transcription factors
Set type: gene sets mined from supplementary tables of open-access papers
Resource: https://rummagene.com/

Genes (85):
- ACAN (aggrecan)
- ADRB1 (adrenoceptor beta 1)
- ALKBH7 (alkB homolog 7, RNA demethylase)
- AOC1 (amine oxidase copper containing 1)
- ARPC1B (actin related protein 2/3 complex subunit 1B)
- ASIC2 (acid sensing ion channel subunit 2)
- BARX1 (BARX homeobox 1)
- CAVIN3 (caveolae associated protein 3)
- CBLC (Cbl proto-oncogene C)
- CCDC85B (coiled-coil domain containing 85B)
- CDKN1C (cyclin dependent kinase inhibitor 1C)
- CFD (complement factor D)
- CLDN3 (claudin 3)
- CYBA (cytochrome b-245 alpha chain)
- CYS1 (cystin 1)
- ELFN1 (extracellular leucine rich repeat and fibronectin type III domain containing 1)
- ENTR1 (endosome associated trafficking regulator 1)
- EPHA8 (EPH receptor A8)
- EVA1B (eva-1 homolog B)
- F12 (coagulation factor XII)
- FAM20C (FAM20C golgi associated secretory pathway kinase)
- FERMT3 (FERM domain containing kindlin 3)
- FXYD2 (FXYD domain containing ion transport regulator 2)
- G0S2 (G0/G1 switch 2)
- GAD1 (glutamate decarboxylase 1)
- GPAA1 (glycosylphosphatidylinositol anchor attachment 1)
- HDHD5 (haloacid dehalogenase like hydrolase domain containing 5)
- HSPG2 (heparan sulfate proteoglycan 2)
- IBA57 (iron-sulfur cluster assembly factor IBA57)
- IER5L (immediate early response 5 like)
- IGFBP2 (insulin like growth factor binding protein 2)
- JOSD2 (Josephin domain containing 2)
- KCNAB2 (potassium voltage-gated channel subfamily A regulatory beta subunit 2)
- KCNH8 (potassium voltage-gated channel subfamily H member 8)
- KLC3 (kinesin light chain 3)
- KRTAP4-11 (keratin associated protein 4-11)
- KRTAP4-12 (keratin associated protein 4-12)
- KRTAP4-6 (keratin associated protein 4-6)
- KRTAP4-7 (keratin associated protein 4-7)
- MAN2B1 (mannosidase alpha class 2B member 1)
- METRNL (meteorin like, glial cell differentiation regulator)
- MT1X (metallothionein 1X)
- MT2A (metallothionein 2A)
- NDUFS7 (NADH:ubiquinone oxidoreductase core subunit S7)
- NHLH2 (nescient helix-loop-helix 2)
- NKX6-2 (NK6 homeobox 2)
- NMB (neuromedin B)
- NOTUM (notum, palmitoleoyl-protein carboxylesterase)
- NPAS2 (neuronal PAS domain protein 2)
- NR1H2 (nuclear receptor subfamily 1 group H member 2)
- NXPH3 (neurexophilin 3)
- OLIG3 (oligodendrocyte transcription factor 3)
- PAX5 (paired box 5)
- PDLIM4 (PDZ and LIM domain 4)
- PFKP (phosphofructokinase, platelet)
- PHLDA2 (pleckstrin homology like domain family A member 2)
- PNMT (phenylethanolamine N-methyltransferase)
- PTCHD1 (patched domain containing 1)
- PTP4A3 (protein tyrosine phosphatase 4A3)
- RBM14 (RNA binding motif protein 14)
- RBM14-RBM4 (RBM14-RBM4 readthrough)
- REX1BD (required for excision 1-B domain containing)
- ROR2 (ROR family WNT receptor 2)
- RPL39L (ribosomal protein L39 like)
- RPLP2 (ribosomal protein lateral stalk subunit P2)
- SBK3 (SH3 domain binding kinase family member 3)
- SELENOO (selenoprotein O)
- SIGIRR (single Ig and TIR domain containing)
- SIX6 (SIX homeobox 6)
- SLC2A5 (solute carrier family 2 member 5)
- SLC39A4 (solute carrier family 39 member 4)
- SMTN (smoothelin)
- SOCS1 (suppressor of cytokine signaling 1)
- SOD3 (superoxide dismutase 3)
- SOX18 (SRY-box transcription factor 18)
- SSTR5 (somatostatin receptor 5)
- ST8SIA1 (ST8 alpha-N-acetyl-neuraminide alpha-2,8-sialyltransferase 1)
- STC2 (stanniocalcin 2)
- SYNDIG1 (synapse differentiation inducing 1)
- TAFA5 (TAFA chemokine like family member 5)
- TMEM59L (transmembrane protein 59 like)
- TSPO (translocator protein)
- TTYH3 (tweety family member 3)
- VMO1 (vitelline membrane outer layer 1 homolog)
- WDR13 (WD repeat domain 13)

Study: PMC9927941
